Organism: Arabidopsis thaliana
Source: AGRIS AtRegNet (part 4 of 6)

DAP-seq targets, PMID 27203113, continued:
AT1G75620, AT2G04200, AT1G22030, MYB46, AT2G37050, ZIP12, AT5G19090, GATA11, AT3G48523, AT1G27020, AT4G17540, AT5G15700, ABO5, AT2G06922, AT5G65240, AT3G29781, NAC084, GTE8, AT4G01865, AT4G34480, AT5G52670, ERD2, AT1G54790, SEU, BZO1,
MIR164b, GONST4, AT4G39160, ARR9, AT3G43410, ADF5, AT1G12490, HEN2, AT1G50740, SEOR1, AT1G19470, AT5G13225, AT5G10710, AT1G12000, AT1G26235, UMAMIT30, AT1G64700, AT2G31271, AT5G13760, AT2G03900, SVL5, AT3G07010, AT5G41765, CCD7, AT2G27850,
MT2A, AT5G57123, AT5G22100, AT3G29773, AT3G28685, AT1G02990, AT3G14920, AT1G15320, AT2G39851, AT5G64430, AT5G22530, AT1G42816, AT5G37240, CLE19, TRM7, PP2-B4, AT1G09880, SCRM2, AT4G00905, AT2G42080, LBD7, AT2G20030, AT4G19520, AT5G55870, PRK4,
AT1G66490, GMI1, EIF3C, NRPB8A, AT2G29660, MGT5, AT1G77600, AT4G13590, AT1G36280, HEI10, AT3G56160, G6PD2, AT3G42047, AT1G76050, AT4G31695, AT1G74730, WOX2, AT3G44220, AT1G60690, RTFL2, TIC21, AT2G31240, ACA1, AT2G40110, WAV2,
AT1G34230, AT2G15340, RAP2.2, CLE5, BSK5, RPSAb, ADG1, CEL2, emb1427, AT5G27170, MYB54, AT4G21260, AT1G79740, ELF8, AT4G30150, AT2G38590, AT1G15740, APC3, AT1G29800, AT5G52700, MMZ2, FMO GS-OX5, AT2G38010, AT4G39150, AT4G14226,
AT3G47200, AT1G70120, AT4G13455, AT5G29031, AT1G65780, AT2G46520, MIR161, AT1G25570, AT2G14270, ARI12, AT5G35380, AT3G21650, MEE8, AT1G04790, AT1G35600, AT5G26262, AT3G27610, AT1G63480, AT1G35150, AT5G39490, AT1G34250, OFP14, AT1G56230, AT1G54575, CPR1,
AT3G42930, UGP2, AT4G30760, AT5G04880, RTFL17, AT4G06701, AT2G11115, SK9, AT2G48130, emb1703, RUS6, AT5G55270, AT5G39995, mSFC1, NET4B, AT4G31230, AT3G50130, AT5G61560, AT5G01120, AT5G02480, AT3G02880, AT2G11880, AT2G13550, AT1G28390, AT5G25240,
AT4G30990, ACS, MLO11, AT4G26620, AT5G11140, AT4G16790, AT4G37830, FLA14, AT1G56500, AT1G66460, AT2G10120, HK5, AT3G57785, AT5G53780, AT5G53770, AT3G11320, AT1G31983, AT5G51270, BLH5, AT3G28710, SNOR95, AT3G31910, AT1G33870, BRL3, WRKY13,
AT3G49060, AT4G10845, AT4G27570, TPR12, AT5G49780, NIK1, AT3G09375, AT3G11180, DUF9, AT1G69160, AT3G11000, NAC3, AT3G42810, AT5G27370, MIR395d, AT2G17930, AT4G26095, AT1G26450, AT5G57391, AT2G04115, AT1G49800, AT3G05725, AT3G32043, RCAR3, AT3G57350,
PUM20, AT5G44250, SNL2, AT2G13470, AT3G45540, TRFL1, AT4G38780, AT2G01080, AT4G30970, PTAC9, AT4G31351, CRK41, AT1G15190, AT1G80520, AT3G29520, AT5G61100, AT5G23340, AGT3, AT4G10370, AT1G53950, AT2G16367, AT1G21327, AT1G13640, ALDH2C4, DCP1,
AT1G67785, AT5G28560, ABCG24, AT4G04405, AT1G35170, MAC5C, CYP78A8, AT2G25590, FER1, LBD38, AT3G02630, SD1-29, BGLU31, AT3G25495, AT1G20735, AT3G52620, AT2G23370, RPK2, LCR33, PAP1, AT1G64625, CYP71B18, AT2G28105, AT4G07932, AT1G70950,
AT5G43210, GLR2.6, AT1G29290, AT3G58560, AT5G08230, PGA4, CYP71B30P, NRPD7, DOGT1, NPY4, AT1G17360, AT1G32890, AT1G18440, AT3G19370, AT1G52320, AT1G10900, AT2G19780, AT1G61350, DGS1, AT2G28360, GA1, AT5G46030, AT1G61690, NTT, PAPS3,
AT2G46890, AT1G68700, DG1, AT4G25030, AT5G06830, AT2G35590, AT4G37022, CYP702A3, AT5G04550, AT1G01490, UGT89B1, HTB4, AT5G13181, EOL2, AT1G78520, AT1G51400, AT4G22430, AT2G05500, AT5G49170, AT3G11560, GLR1.1, AT4G17270, AT3G20975, ASD2, AT2G22345,
AT1G24030, UGLYAH, U1A, AT1G44890, AT5G43405, AT3G10120, AT1G34030, IQD3, DOF2.4, AT3G09032, AT3G61410, AT2G01710, AT1G03457, AT5G10060, AT2G28410, AT2G45630, EXO70F1, AT1G36960, AT5G47940, NRPD2B, MAF1, AT5G48650, AT3G01430, HEMG2, AT4G30690,
AT3G32360, AT3G19500, AT2G05050, BGLU42, AT4G06529, HAT14, AT3G53065, GGPS1, AT2G22900, IREG1, SRFR1, PAS2, AT3G60960, KCR1, AT2G13115, CIB5, AT2G13520, AT4G39970, AT1G71070, AT5G37352, GOA, AT1G20640, AT4G30170, ATCES1, SLT1,
ACR12, AT1G64572, AT1G61850, GPAT3, AT2G21160, AT5G38010, AT1G21960, AT5G52050, AT3G32917, AT5G17190, AT1G37162, CBSX5, AT1G33880, AT3G58400, AT4G18810, HAF01, NUC, AT3G50925, AT1G78930, AT4G03566, AT1G74130, PA2, AT5G65600, OFP17, AT2G31670,
AT5G11990, AT5G26280, AT3G58470, AT3G03341, AT2G04675, NAC007, PUB18, AT3G50050, AT3G29830, AT5G64342, EDM2, AT3G11385, AT1G14580, IP5PII, LUL3, ETO1, AT1G33250, EXO, AT4G08022, AT2G11030, NIG1, MCT1, AT3G45400, AT2G41178, AT2G38550,
GDAP1, AZG1, WHY3, AT4G26290, AT3G48235, Phox2, AT2G20170, AT3G29736, AT2G41150, IDL5, GT13, AT3G25510, AT1G18550, REP, AT3G51150, AT1G19880, GSR 1, FUT11, AT1G01300, AT3G19055, AT3G49650, CCoAOMT1, LAP3, AT2G13410, AT1G13230,
CYP71A23, AT3G62097, AT3G43722, SMT1, AT4G19829, MYB6, AT1G48360, AT1G15410, PIT1, AT2G42520, AT2G03470, AT1G24210, AT1G16870, STY17, AT5G66070, AT3G11405, MPK14, AT3G26747, NdhL, AT5G49610, AT2G21188, AT2G25910, RBOHB, ELIP1, HXK3,
ABIL2, SCRL26, TMN6, AT3G03726, AT3G07750, AT5G16200, AT3G43425, AT5G52390, AT4G21780, PI-4KBETA1, AT5G39980, PGL5, AT1G27120, AT3G30685, PDLP1, ASL5, AT1G33110, MTN1, AT5G02435, AT5G52882, AT4G03732, UBC9, NIMIN-2, AT1G47520, AT5G21910,
AT2G48160, UMAMIT9, MEE21, AT3G15980, ESL1, NRT1:2, PHYB, AT3G15650, AT3G54760, AT4G34770, AT1G55964, CYP72A14, AT4G19950, AT5G42250, AT3G02060, EMB25, AT3G02300, AT3G04500, FQR1, AT1G75860, AT3G22550, EDA16, CSLA11, AT5G30628, ABCG38,
EXO84B, ERD15, EMB1030, CYP96A9, EMB2369, AT1G05330, AT5G18525, AT1G55200, PAP26, AT5G20780, ANTR2, AT5G37475, AT1G73950, AT1G17030, XBAT31, LSH1, AT1G68907, JKD, AT3G22072, AT4G19500, AT5G25955, AT2G20380, AT3G21970, AT1G10750, SKIP5,
AT3G26910, 3xHMG-box1, PAB8, AT3G14730, AT1G50950, AT5G35926, FZR2, AT5G01910, MES11, AT1G70020, AT4G20030, PUB12, CcdA, XTH7, ATRER1C1, AT2G37035, AT1G31935, AT5G46780, AT4G40000, AT3G23360, SUVR4, AT5G20860, AT4G39230, AT4G29650, ARI15,
MIR399c, ATM, AT3G43095, PAP15, LCR7, AT5G03830, AT5G22430, AT2G06040, AT2G03420, AT1G19040, IPK2a, AT1G36990, ATSYTF, AT3G43270, AT5G40620, AT4G00390, AT4G03260, CIB1, LYK3, AT1G08125, AT1G11362, KEA4, CRR42, AT2G03972, ABCG41,
AT3G22910, AT2G46250, AT1G34420, AT1G14010, AT5G10580, AT5G28190, AARE, AT4G39240, AT5G66720, AT1G20015, AT2G25520, AT3G50210, AT1G71691, AT2G41570, WRKY57, ACR5, AT4G32790, AT1G71710, AT5G52880, TIP, AT1G72100, AT1G64920, AT1G58230, DPE1, RGLG4,
AT4G21360, AT5G26840, AT2G15012, CDPK1, AT2G02190, AT5G44760, RAP2.4, IAGLU, BRX, AT2G32240, GLT1, AT3G31320, AT3G22104, FH6, HA5, AT1G55675, WNK2, MYB3, AT3G50505, TRM21, GLR2.8, AT2G24360, RTFL7, AT1G49590, AT3G05620,
GAUT11, AT5G35820, AT5G63180, AT5G35970, AT1G11710, AT1G51980, AT4G12115, emb1688, MAP70-5, AT5G57100, AT1G51160, AT2G25670, ATSERAT3;1, AT3G13760, FY, AT1G13635, VGDH2, RAD23D, AT1G63855, QRT1, AT2G01818, EME1A, MYB17, AT3G14410, AT5G18260,
SPX1, AT4G14020, AT5G20750, AT4G07720, AGP27, AT3G10330, AT2G14840, AT5G15560, TRM20, CYP722A1, BGAL10, AT3G31420, AT5G48175, AT5G17340, ARFA1B, AT1G51820, RHL1, AT1G08035, AT3G27480, ASE1, AT3G54200, TTL2, AT2G26920, TET3, AT1G42570,
AT4G07915, FKF1, SAUR24, AT4G12240, AT2G46380, AT5G39205, AT5G50420, PRAF1, RHD3, AT5G28888, AT1G74630, AT2G22420, AT3G26782, AT1G36230, AT1G68920, AGL24, AT3G06090, AT1G69520, AT5G03580, AT2G46670, APL4, AT4G08450, AT2G44830, AT1G38185, AT1G05290,
AT5G35200, AT3G11690, AT3G55672, TAS1B, RAB1C, PKT3, AT1G66210, UBQ4, AT5G57150, ZFN2, AT2G19210, ZFP11, BLH3, AT3G29140, AVA-P2, AT3G43220, MYB3R-5, AT-HSFB2B, AT1G45120, AT3G10470, PSBW, AT1G29670, AT4G04693, TRM22, ATSYP24,
AT5G47510, AT2G16940, AT5G42323, MES14, EMB2765, CTEXP, AT1G52342, ALG3, MYB84, AT5G10950, AT1G43330, AT1G61470, AT4G00872, AT4G05632, ATAF2, RUP1, AT4G08750, AT4G06642, AT3G28430, XYP2, AT4G08990, AT3G57250, AT1G33817, IQD24, AT2G16750,
AT2G14940, MIR171b, AT3G32047, AT1G68905, AT1G71870, AT2G43760, GR-RBP6, AT2G05360, EIF2 GAMMA, MPB2C, AT3G17270, AT4G16180, AT2G13080, AT1G51130, CYL1, AT1G78140, AT2G31210, AT2G23450, ENODL15, AT3G27900, AT5G43401, CSN6B, DCL1, AT3G59440, GSL1,
AT3G45420, AFB4, AT2G40570, AT3G43431, AT2G02795, AT5G56544, AT4G37295, AT1G05740, AT3G49055, CCP1, AT1G63205, AT2G40520, AT2G37700, PR5K, SDG38, AT4G06569, UPL2, AT3G13030, AT1G51670, AT2G05040, AT1G49110, AT3G29170, PRMT6, AT5G39410, AT5G54460,
TIM50, AT2G06562, AT5G07260, CLE42, AT5G09445, AT5G58950, AT4G38810, CHIL, LYK4, AT5G12085, TAF12, AT5G65500, AT5G48605, AT3G18640, AT2G39782, AT2G01680, CFM2, AT4G06525, AT4G12840, AT2G16990, AT2G20050, NAC046, AT1G12805, NAC073, NAGS2,
AT3G15610, GLX2-1, AT5G52070, SCC3, AT3G62725, AT3G60040, ATL15, CYTC6A, DML3, AT2G32430, GLR2.1, VPS60.1, TPPI, AT2G30780, AT3G17900, CER2, AT5G01010, AT4G20040, AT5G44565, AT3G53320, AT2G28080, AT5G28053, ZIP6, AT1G77885, AT1G75730,
MAF3, NF-YB3, AT1G15760, G2484-1, AT1G62840, AT5G66330, BPM4, KMS1, RPK1, SNL4, RLP45, AT2G28270, TBL21, AT4G17580, AT4G13505, AT4G24310, AT5G27950, AT5G11475, AFR, AT5G05795, AT5G43403, AT2G43310, AT5G46580, BGAL3, RTFL15,
AT2G46455, FTIP1, AT2G04740, AT2G42990, AT1G76070, AT3G62140, MIR156e, scpl41, UGT73C1, SIB1, AT5G40270, IPT2, LSH2, XTH11, AT4G15670, AT2G27950, AT5G45230, AT4G15160, AT1G03370, AT4G10490, NDT1, DFD, AT5G41030, AT5G26790, DUF8,
AT3G60080, DIM1B, AT2G04795, AT1G27240, AT5G42840, AT5G47000, IQD14, AT3G23685, AT5G33000, AT5G26330, AT3G26935, TAF4, AT3G58760, AT5G43120, AT1G77460, AT3G59110, AT1G07070, AT3G45230, AT3G16010, AT5G55380, NPY5, AT5G34431, Nek7, AT4G03916, AT3G20705,
AT1G54020, 3BETAHSD/D1, IQD16, AT3G10986, MLO10, AT4G07933, AT3G19440, AT5G06570, AT2G22241, AT5G26100, GDU4, AT5G55670, AT3G27968, BSK8, AT3G27250, AT1G78820, AT4G33560, AT4G06688, PCME, PSB29, AT4G14380, PSRP2, AT5G03310, AT2G23720, SINAT2,
AT1G20180, YUC2, AT1G69900, scpl6, AT4G24030, AT3G31370, GAE4, COL5, HD1, MUG1, AT4G32050, MEE3, GLTP3, scpl10, AT3G23200, AT4G29240, RPS28, ATN, KCS13, AT1G66650, AT1G34360, scpl3, AT5G01880, AT4G02690, ALY3,
AT5G16920, AT5G18510, QSOX2, MIR168b, PPa1, AT4G19980, IQD23, AT2G19610, AT5G22400, AT5G54206, AT1G05220, PDE345, KICP-02, AT4G27340, AT5G61530, TOC75-IV, ABCB6, AT3G29755, NAC088, DEG8, BTS, AT3G53690, AT2G02103, AT4G12370, AT1G05340,
XLG3, AT4G26701, AT4G32350, AT1G09740, AT1G75710, AT5G06260, SPP2, KUP11, FBW2, AT4G37810, AT1G71690, AT1G47330, AT1G25530, EGY1, AT1G58050, AT5G38190, AT2G29995, ARAB-1, AT4G28005, APT1, PEPKR2, AT3G47910, AT1G75670, AT2G07360, RWA2,
AT4G32020, AT2G19440, AT5G34864, AT1G14480, AT3G52740, mMDH2, AT5G35880, AT1G52315, AT2G35200, ddf2, UBL5, PBL1, AT1G01450, AT4G33700, AT5G27650, UBC36, AT1G72010, AT1G66310, AT4G16162, AT1G76660, AT2G34800, LSD1, AT1G54460, AT2G26470, MLO14,
PER64, AT2G07210, AT2G05980, AT5G37140, AT1G43680, GATA6, AT4G05590, AT2G31480, ABCB28, AT3G27040, AT5G11000, AT5G16700, AT5G09620, AT1G49580, AT4G22840, MGP1, ACLA-3, GATL7, AT5G04080, AT3G12320, AT2G11330, AT2G16895, AT1G24256, MS3, SSR16,
AT5G23350, AT4G31930, AT2G18860, PGK1, AT1G53785, AT1G55750, AT1G79030, GAPB, AT1G76600, AT5G25360, RAD54, NAC024, AT3G58600, ATRX, AT2G41330, AT3G18600, AT1G29785, AT1G43000, AT3G07380, AT2G45920, UBC14, AT5G55530, AT2G18630, AT5G27880, IDD14,
AT5G57400, FLN1, ABCG10, AT2G20625, CW7, AT5G57340, AT3G21010, AP1, AT3G54680, CRU3, LRL2, AT2G46580, AT1G49960, AT1G26540, GSTU22, AT2G32970, AT1G75360, EDA24, AT3G57640, AT5G37970, AT5G10235, AT1G52415, LCR11, PDS3, ATK1,
ICL, SCPL51, AT2G24140, AT4G08872, XCP2, AT5G36015, AT5G07410, ADF10, AT4G26810, MOR1, RSR4, AT2G34010, AT4G36150, IDD2, HA8, BIM1, AT1G61080, AT3G01930, PGSIP8, AT2G27680, AT1G19230, SWEET13, CYP707A2, SS3, AT1G11930,
AT1G65541, ERF38, AT1G60310, AT2G44925, AT1G11470, PPC1, AT2G39260, AT1G43030, ROP9, AT1G34400, HTA6, AT1G29357, AT1G12015, ATK4, NAC062, CO, AT1G70505, AT3G63400, AT4G12915, AT3G24040, AT5G22315, AT4G13442, AT5G14160, MAC3A, AT4G05500,
AT5G49690, AT1G55928, AT1G67910, AT1G65481, LACS6, AT5G01660, AT1G77480, UTR6, AT1G71700, AT5G62030, AT3G26470, AT1G61660, AT5G56790, AT3G29760, AT3G18940, WOX12, LIP1, AT3G52260, bZIP44, AT1G70770, AT1G22730, AT2G12870, SNRK2.3, AT3G48770, WRKY75,
AT1G71680, GA3OX2, MIR839, AT2G10555, AT4G31460, AT1G09665, CSD1, BLH2, AT3G14517, BPS2, AT1G04560, BBX18, AT3G06130, AT4G28811, AT1G50390, AT5G41020, HDK, AUG6, MS1, AT5G61260, AT3G24780, AT3G02120, PHOT2, AT3G44370, Cpn60beta3,
CHL-CPN10, AT2G15017, EHD2, AT5G49920, TES, AT2G19940, AT1G32530, AT1G70740, AT1G07850, AT4G01330, WRR4, Iqd4, AT2G30650, AT3G19940, SR1, AT2G32280, AT5G36260, GRF5, GRF4, AT2G24615, DRP5A, AT5G63550, AT3G54390, AT5G23235, AT5G14580,
AT3G27870, AT4G39630, ACBP4, AT3G20890, AT4G23000, AT2G31820, AT3G28850, AT5G51110, CLE16, AT1G23170, ASHH4, AT2G40980, AT5G60978, AT3G60238, AT1G76994, DEK1, EMB506, AT1G48730, AT3G43180, AT5G65290, CAMBP25, AT1G68810, AT1G32390, BZIP9, AT3G29077,
AT4G32290, AT5G35603, AT1G36185, JAL34, AT5G27010, AT3G10760, BGLU46, AT4G39235, UAP56a, AT3G42360, AT1G20540, IPT7, AT3G32036, AT4G05030, CDT1, AT1G80030, pPLAIIIbeta, APK3, AT4G33160, CPK5, AT2G27090, PUR ALPHA-1, AT5G47950, VAMP725, MIR164c,
AT1G15860, AT3G24210, AT5G28886, AT1G57780, AT1G33100, AT5G46040, ZF14, PUM9, NSP5, HA3, AT5G48350, AT5G58530, AT5G22460, AT5G39380, AT5G35334, RHD6, AT3G44840, ZFP1, 5-FCL, AT1G67420, ABF4, AT3G48570, AT5G13410, DPBF2, AT5G20460,
AT5G27530, EIN3, bHLH093, EMB1006, AT3G50301, AT2G47560, AT5G42860, AT2G05390, AT3G44330, MOD1, AT1G70080, AT1G31370, AT2G43110, HMG1, AT2G47550, AT2G17320, AT4G29090, AT3G25630, AT5G42760, AT5G63630, AT3G43635, AT5G62750, AT3G60310, AT1G20720, WRKY39,
YUC4, AT2G30620, EM1, DRIP2, EC1.4, AT1G80831, MAK10, AT1G52130, AT1G04990, AT2G01755, AT1G70010, TADA, AT3G45840, CYCB1;3, AT2G43500, AT3G58630, AT5G64401, AGL66, AT5G40910, AIR9, AT1G36100, AT3G51950, AT1G36700, AT5G35601, AT5G55550,
AT5G45120, AT3G03960, AT2G28780, AT5G15815, MAP2A, OPT4, AT1G72950, AT3G03550, AT3G58540, AT2G11940, AT5G20181, AT3G30711, AT3G50665, AT2G03280, AT2G45220, AT4G02370, AT4G32510, AT5G58110, AT1G19500, TCP14, AT1G70790, AT2G44760, AT1G36950, AT3G24517, AT4G29920,
AT1G71410, EMB2799, RKL1, AT3G47030, AT3G06920, AT4G32175, AT2G03510, AT2G17540, CYP705A13, AT5G05420, AT5G37795, S6K2, ABCC1, AT3G09080, AT1G30690, AT1G09400, XDH1, HIPP20, GLTP2, AT3G57800, ADS1, AT1G76892, AT5G34839, AT1G06475, AT3G49140,
AT5G10625, AT3G49930, AT2G12650, AT3G48440, AT2G14450, AT3G24150, PETC, NUDX23, AT4G34380, PDIL5-1, AT2G34740, AT2G43120, VPS28-2, AT1G05960, AT3G43623, AT5G13470, AT4G38260, AT1G73020, MIR158b, ASML2, AT1G37867, AT3G60070, AT3G61330, AT5G02385, AT5G57700,
PDIL2-2, BPEp, AT3G15690, AT5G01849, HSFA7A, AT3G04390, AT5G58610, SEC1B, NGA1, AT1G50100, NSH3, AT1G70985, AT3G26612, AT4G15775, NAC004, AT4G23370, AT5G28524, MAM1, AT3G06778, GATA20, AT3G29280, CPUORF7, AT5G52950, ADNT1, AT1G35513,
AT5G16610, AT4G17587, AT5G26800, EDA18, AT3G52500, IMPA-5, AT1G59535, LAC6, CSR1, MTO1, AT3G22800, AT5G35606, AT5G11960, AT4G01490, AT2G36810, AT4G39300, AT5G52055, SIP2;1, AT4G32530, NF-YB10, LECRKA4.2, AT2G29590, AT1G51538, AT1G65690, TPK1,
AT4G03635, AT2G47780, AT5G17795, AT1G35560, AT5G03560, MUB6, AT2G16290, AT5G66940, TIM, AT5G05310, AT4G15970, EMB2423, AT3G30455, FES1, RHA3B, AT5G51260, AT5G24750, AT5G16567, AT1G28135, AT3G59695, XIK, AT1G11860, AT1G68360, AT1G48745, MPK15,
NSN1, AT3G43490, GAI, HCF208, NAC047, AT5G25300, AT1G51770, AT1G75920, AT4G32785, CALS5, AT3G06435, PIRL2, BGAL17, PGP1, AT5G03850, PREP1, DABB1, AT1G22480, AAC1, AT1G53800, AT3G58310, TRM15, FBH3, TBL33, AT3G22133,
AT2G40640, AT2G38900, SYN2, AT4G35987, VIP5, LCR67, AT5G49140, TET16, AT1G29980, HB-2, AT2G16890, EPR1, AT3G43740, TGA6, PHT4;2, AT1G49610, AT3G56520, AT3G28310, PRE1, AT1G50470, AT4G15715, AT2G27315, AT4G36050, SULTR2;1, AT2G35738,
DRM2, AT4G28800, ICE1, bHLH121, TTA1, EXGT-A3, KUF1, AT5G45276, RS41, ATXR2, AT2G37730, AT3G43546, AT2G13990, AT3G20155, AT2G42140, AT5G34871, AT5G53150, NRPE7, AT4G01290, AT3G59210, AT1G04445, AT1G35270, AT3G30230, HSF1, AT5G06010,
AT2G27505, AT1G56310, PRK3, AT1G49460, KAT1, LOX4, AT3G19880, BRD4, AT1G23450, AT1G02370, AT2G23755, AT5G48675, RCK, AT2G13150, AT4G29570, CLE7, AT4G31100, AT1G75295, AT5G55893, GA2OX2, EEL, AT5G02930, AT1G22320, AT1G32172, EXPA15,
AT1G15840, AT4G32420, bZIP6, AT3G46690, AT5G20200, HAF2, MYB30, AT2G04070, AT3G32389, MYB63, AT3G19085, AT5G60670, AT2G17000, AT1G34590, HAK5, AT1G22080, AT2G30020, TGG1, AT1G70581, AUG4, AT5G12910, UGT85A2, EIN2, AT5G24740, AT1G35146,
AT5G28145, AT3G15470, TLP1, AT1G26710, AT1G12230, ARFB1A, AT1G78450, AT3G03852, LBD4, PERK4, PEI1, AT1G51530, AT5G10980, AT3G06880, AT3G05155, AT3G13228, CRK40, AT4G37850, AT5G26850, AT5G10800, TH8, AT2G18010, AT2G16905, AT1G73480, GALS1,
IAA29, AT3G15357, AtS40-3, UGT84A3, LOS4, ALL1, AT1G76290, AT5G26286, CERK1, AT5G33421, VEL3, AT2G32640, AT1G29840, AT3G45080, AT1G35290, VPS35C, AT3G56580, CPK28, AT2G03958, AT5G44490, MEE55, AT5G56920, AT1G66810, MET1, WPP1,
MAML-4, AT5G35356, HB-1, AT1G24650, CNGC18, SMO1-1, AT1G26130, AT5G24840, HA2, AT5G28050, GRF1, AT4G32640, AT4G22940, HSPRO2, AT2G42310, DBP1, RTNLB3, AT3G15680, AT5G45440, PHT1;8, AT4G07460, AT1G16510, SYP72, AT2G06420, AT3G44783,
AT4G03180, AT1G68080, AT5G46080, AT1G07520, ALMT9, RIC6, AT1G33930, SWEET12, MAKR2, AT3G22410, PRMT7, AT1G79980, AT3G23170, AT3G08650, AT5G18600, AT5G59385, PAP25, BAP2, BGLU17, PUM3, SIP1;2, ECT5, SPS3F, AT2G25280, AT5G58300,
AT1G14345, AT2G18193, JMJ18, HEME1, HSFC1, AT3G18779, AT3G18280, AT3G03460, AT1G32190, BBX16, AT3G62970, AT3G62336, AT1G51930, RABG3A, NIP7;1, ATL4, AT5G03668, AT5G11900, AT5G52020, AT5G18590, AT4G10270, PREP2, AT3G12730, PIP5K3, AT4G21110,
FWA, AGL56, AT3G19460, AT1G31772, NIT2, AT1G12630, IGMT5, AT3G51075, FCA, AT1G26990, LBD29, PIRL4, AT1G51000, AT1G42480, AT3G56390, AT2G36402, AT5G41690, AT1G61730, RABA1g, AT4G32270, ROPGEF2, PFD5, AT4G38215, AT3G57970, AT2G45730,
AT5G03620, AT4G15830, GPAT5, AT3G25150, AT3G14260, AT3G12040, AT3G01490, AT2G29510, AT2G36340, AT3G09200, AT1G36320, AT1G49750, AT1G63820, AGL39, ACS9, AT4G22490, AGO7, AT1G50380, AT4G33080, AT4G08054, AT3G47370, AT1G44760, LAC8, AT1G77280, UGP3,
BBX17, MDAR1, TCP5, AT3G32110, AT1G47300, AT1G77400, KEA2, AT4G39880, COP9, AT4G08115, AT1G57720, AT1G67280, AT5G30942, AT5G21030, AT2G07520, AT1G73760, AT5G19440, AT5G14460, SAP7, AT2G10537, AT5G26233, AT2G32487, AT4G38670, PUB39, RRC1,
NUDT9, ABCB11, PRA1.B2, AT5G61120, SDG4, AT4G07970, AT2G34150, SCL3, UPS1, CLH2, WRKY61, PUB17, AT5G11820, ASL1, WOL, AT3G42990, AT5G62710, OFP3, AT2G33010, AT3G09990, AT2G24350, COPT3, AT5G63340, AT4G18940, AT2G15220,
AT3G30391, BGLU47, CYP72A11, AT2G20210, AT5G49540, XIH, AT5G28620, AT5G35416, AT3G06330, DSEL, AT5G35450, ACBP2, RBP45A, PRMT4A, CLE8, PUM8, MDP40, AT3G50640, AT2G40390, SPL9, AT5G09370, AT4G34450, AT1G27170, AT3G28610, ARO4,
AT4G20430, AT4G23860, AT3G24690, WRKY54, NUB1, AT4G26490, GPAT9, AT4G02940, AT3G30510, AT3G28695, UNE9, AT5G10820, AT2G25220, AT5G01260, AT5G16010, AT1G09980, AT5G33381, AT2G42835, AT4G14060, PIRL5, AT2G39950, RHA1A, HISN6B, AT1G03730, AT3G28243,
ATRBP45C, CARA, CSLG2, AT3G30393, AT3G49790, SQP2, YAB3, AT3G30247, ABCI11, AT1G62055, SWC2, AT3G22220, DGAT3, AT3G10915, emb1187, AT4G35295, AT5G18065, AT1G02180, CAF1, AT5G46660, AT5G61570, MIR160a, AIF1, CDC48, IQD6,
AT1G73890, AT4G24060, AT5G60142, AT1G55207, AT5G24760, AT5G51195, MYC2, AT1G42580, CRY2, AT3G20650, WRKY23, AT3G28010, AT3G29075, AT3G05345, AT1G09410, AMS, ORP2A, VIT1, AT2G36200, AT5G20170, AT2G41380, PBE1, AT1G54650, AT2G31290, AT5G55430,
AT1G21738, AT2G40233, AT2G32850, AT2G34510, AT2G27140, AT5G41300, NRPB7, RLP38, AT3G08680, RHS6, EDA5, AT1G66100, ABCC10, AT5G35643, AT3G21940, APS2, AT3G14160, AT1G05020, TOZ, AT1G34904, AT2G19840, AT4G23470, AZG2, DER1, FH8,
AT4G07780, AT3G10260, AT4G13470, AT1G21010, AT1G11990, AT5G37730, ATG18G, CEL3, AT3G61947, AT5G28765, AT2G47880, AT3G11740, AT1G48530, MYB70, AT3G17110, AT3G14870, EMB2759, ckl5, AT2G07362, AT4G31830, AT5G43720, AT3G13830, BGAL9, AT5G37710, AT2G38070,
BIGYIN, AT3G16220, AT3G22022, ZIFL2, WSIP2, AT3G30727, AT3G52870, FAB1A, NCLPP7, SLAH1, AT4G01280, AT5G49790, AT5G43240, NF-YC12, AT4G28840, AT3G52520, AT5G61590, AT3G14170, AT5G38790, COB, AT5G26848, AT3G62422, AT4G14610, AT4G20320, AT1G46192,
AT3G05910, LCR50, AT3G21310, RVE8, AT1G62305, NRPD1A, AT4G35110, AT4G25835, ty2, AT2G19385, AT1G36927, AT1G43775, PHB3, AT5G11130, AT1G69760, ARL, AAP1, AT4G33890, AT4G37409, AT5G41740, AT4G14250, AT4G09710, AT5G61345, ARABIDILLO-1, AT1G34095,
AT1G17640, IQD12, NF-YC3, SUVH7, AT5G65130, AT3G43571, AT5G28160, AT1G47610, AT3G42203, AT1G14650, AT1G54775, AT5G60945, AT2G19360, AT5G43065, AT4G39830, RCI2A, AT3G13610, ERD7, CYCD4;2, AT5G05720, SKS2, KIN11, WRKY32, AT1G49350, AT5G28605,
AT1G69910, PDIL2-3, MYB90, AT5G40630, AT1G69790, PAS1, AT5G55950, RIP3, AT5G24070, RAP2.7, AT1G18770, CPZ, AGL71, AT5G14260, AT3G16530, EMB2773, AT5G35100, AT4G31650, YUC8, AT1G06710, AT2G38370, AT2G05812, AT4G22730, AT1G13920, AT5G32522,
AT3G30885, AT1G19000, CYP76C6, AT5G56910, AT3G55190, PAHX, AT3G05230, D6PK, AT1G34340, AT3G45750, AT3G30875, AT4G04200, AT2G18196, AT4G19970, AT2G12470, TPPJ, ALN, AT2G07280, AT2G34200, AT4G17765, TL29, AT4G32860, EXPB2, AT1G43770, DTA4,
AT5G53830, AT4G27240, NPX1, AT5G58900, BSK7, AT3G08630, AT2G14700, AT1G32820, PIP5K9, AT1G77150, AT2G19530, AT3G22100, SWEET10, UCN, AT3G27470, AT2G42700, AT3G13910, RVE1, EMB2753, AT3G44090, MYB87, AT4G24480, AT3G31440, NAC066, AT5G66500,
PPa6, AT3G07310, AT3G23900, BG_PPAP, AT4G22790, AT2G20740, AT5G43790, AT5G56260, LCR16, AT5G04460, AT1G36510, HAI2, AT1G11112, BASS2, AT5G02740, AT1G80060, MLP329, TGH, AT4G03340, SBE2.1, CHI, AT5G37740, AT3G58080, AT1G80130, SUVR1,
PHT1;3, AT4G06547, LHCB4.3, AT5G40250, PUX4, AT4G07841, ABCB26, AT5G49215, CIPK20, AT2G05830, AT4G10613, HSC70-1, SDG11, AT5G05900, AT5G52680, AT3G07720, CRK6, AT1G68238, AT4G17370, SCRL14, HSL2, AT4G34420, AT2G38920, AT4G21745, JLO,
AT1G01630, CYTC-2, AT1G69572, AT2G02520, AT4G09432, PUB8, AT5G49850, SRF5, BUBR1, AT3G20010, bbx23, PIP3, AT5G59540, AT2G24960, RAC6, AT4G15120, AT2G31110, AT1G24265, AT1G66070, AT2G24830, AT1G76620, AT2G26500, KEA6, AT3G26934, VDAC4,
AT1G02750, AT4G21500, AT1G63830, AT3G57340, AT5G45905, GSL12, AT1G09440, SECA2, ABC1, AT4G01180, AT2G47120, TBL28, AT5G45000, AT3G52580, AT1G56020, RALFL20, EXPA23, AT5G09960, ABCB1, AT3G51632, AT1G02020, AT4G37820, ABI1, AT3G26020, RALFL13,
AT3G32115, RABA1i, AT3G45850, PRP1, PATL1, GSTU8, AT5G48575, AT4G30020, AT2G05910, AT2G31625, AT1G58235, AT1G13390, AT5G48560, ECA1, AT3G47050, PP2-A7, TRM14, AT1G65050, TPPG, AT3G42390, AT4G39672, MIR169m, RHB1A, DREB26, POK2,
AT1G49230, PHOS34, AT4G17350, AT2G23040, AT3G11130, AT1G13607, AT2G04290, AT5G18980, PME1, AT3G29595, AT3G22961, VRN1, FLA10, AT5G41710, MSRB9, AT2G39860, AT2G03933, AT3G12180, SFP2, AT3G14205, PTAC12, AT2G28810, AT4G29620, AT1G31990, AT3G50780,
SUR1, CSLC04, AT5G42430, AT4G12065, AT2G15270, AT3G50710, AT5G27230, AT1G32780, ATSDI1, SYP42, OVA1, AT4G24970, VIP1, AT4G16447, AT4G16770, AT5G43420, AT3G43521, AT1G74860, AT1G47655, PUB29, RUG1, AT4G25070, AT1G33260, STT3A, AT1G55265,
CNGC14, AT3G30859, AT3G30712, LBD1, AT1G24420, AT2G11150, AT1G52750, AT1G27260, AT4G30670, AT5G08430, AT5G27890, GLIP7, UCH1, AGL42, AT1G13830, SAMC1, AT5G10040, AT5G28890, MCM6, AT3G54160, AT2G37670, AT3G11230, AT4G11940, RABA1d, AT1G16760,
AT1G73200, AT1G06250, AT3G07620, AT1G05925, CDPMEK, AT1G52360, WLIM2a, HDS, AT4G13266, AT5G44585, RGF3, AT3G23970, AT4G13263, AT1G43624, RBCS1B, AT1G44060, AT4G22830, AT3G10970, AT1G42703, RABG3d, AGL36, FBS1, AT5G67340, AT4G23350, AT5G04120,
DGK5, AT5G49860, AT5G03250, AT3G30212, AT2G03700, AT5G35118, NRT2.4, GS2, AT1G03220, JR1, AT2G23880, HAB1, AT5G21060, AT3G06070, TPR14, AT5G38396, EDA31, AT1G76770, LARP6a, AT1G21070, AT2G27440, AT4G24015, AT1G02710, AT5G26670, AT1G07480

Transcription factor: OBP1 (AT3G50410)
